Set: Norovirus GII/Hu/JP/2002/GII.P5_GII.5/Saitama/T52 full_polyprotein 1..1697
Species: Homo sapiens
Database: Enrichr library Virus-Host PPI P-HIPSTer 2020
Set type: human proteins that interact, or are predicted to interact, with a virus or viral protein
Resource: http://phipster.org/

Genes (56):
F2, GRB2, SRC, ATM, LILRB1, YWHAE, TERF2, CTNNB1, NPM1, ESR1, CBX5, TRIB3, DIAPH1, APP, EVL, CSNK2A1, ABL1, TAP2, PAICS, VHL, CDK2, PSMC4, CALR, ARRB2, YWHAZ,
CD8A, CUL1, VCP, CUL3, TRIM28, TRAF2, TP53, SFN, BAG3, VARS1, SQSTM1, SUMO2, TK1, VCAM1, MSN, HSP90AA1, YWHAQ, YWHAH, STAT3, HSP90AB1, FN1, FASLG, BRCA1, YWHAG, TERF1,
PKM, SRPK2, STAT1, EP300, YWHAB, EZR
